Transcription factor: ZNF771 (zinc finger protein 771)
Species: Homo sapiens
Database: ChEA3 tissue library, skin
Content: genes co-expressed with the factor in samples of this tissue

Co-expressed genes (300):
RPS12P2, ATP6V1G1P4, RP11-38C17.1, DDX11L16, KRT18P20, KRT18P45, KRT18P49, PIP4P1, RP11-1012A1.7, MEAF6P1, CENPBD2P, RBM22, FXN, SPDYE17, RP11-463M14.1, KRT18P43, AC009474.2, MRPS21P6, KRT18P27, GAGE12B, ANO3, ALMS1P1, CTD-2583A14.10, HLCS, CARD9,
RP11-1079K10.1, AP5S1, RP1-190J20.2, PIN4, DHRS4L1, PTCHD3P1, DHRS4L2, RPL12P47, KB-1247B1.1, RPL21P24, RP13-15M17.1, ST13P11, GALNT6, ENKD1, ANKRD23, NAA38, C6orf47, NUDCD3, BIN3, RTL5, AL021546.6, CTD-2521M24.13, GOLGA2P9, AGAP1, PXYLP1,
RP5-1099D15.1, SNRPD3, RP11-142L4.2, TUBD1, RP11-341N2.5, RP11-174N3.4, RAPSN, GLIS1, CBX3P3, MCTS1, KRT18, CAPN10, RPSAP7, BCL2L2-PABPN1, PSMG1, RP11-777B9.4, RP11-137J7.3, AGMAT, AKAP8, RP11-221H10.2, FANCG, SH3RF1, NAA10, DHRS4, RP11-531F16.3,
DSCR8, MRPL33, GTF3A, RPL13AP2, TBC1D22A, RP11-179H18.5, ANKRD26, AC068724.1, MYL10, NKAP, MRPL38, GABPB1, RP13-685P2.8, RNF121, PDCD5P2, AC096664.1, ODCP, CCT7P1, RSAD1, RPL36AP51, EDF1, FKBP2, COL13A1, RP1-52D1.1, AC243756.1,
RPL7P13, RP11-543B16.1, APBA3, SFXN5, MRPL15, P2RX3, RPL29P25, SLC2A8, NUP43, RP4-778K6.1, RNF181, TADA3, RP11-347H15.5, RPL27AP, PSG6, RPL10P14, RP11-597D13.7, CTD-2161E19.1, RP11-7F17.1, UBE2V2P2, THAP5P1, CALM2P4, SIGLEC16, TRIM39, VPS39,
TEDDM1, MRPL30P1, TUBG2, SFXN2, SULT1C5P, MICU1, RP3-375P9.2, DDX11L10, CPT2, AIFM2, EIF3D, RPL7P10, IKZF4, ATP6V1H, EIF2S2P3, CTD-2179L22.1, COX7A2, GPR141, CTD-2369P2.12, MAN1A2, CFAP74, RFC2, TBCA, DNAJC5G, NICOL1,
RP11-281O15.7, ZMAT5, MRPS23, SWSAP1, B3GALT6, RP11-315D16.2, HSD11B1L, RP11-378J18.6, ELOCP33, SHCBP1L, MICOS13, AL513523.1, AL513523.2, AC005786.3, MICB, SLC35E1, RP11-1348G14.1, RP11-254G11.1, TMCO1, PLEKHG2, REEP5, HYI, COMT, ZNF707, VPS9D1,
IGHVII-20-3, RP11-339B9.1, AL596220.1, LIN7A, AC011380.8, ZNF32, RP11-118F2.2, ADGRF5P1, CTC-479C5.12, DALRD3, AC010287.1, ZNF839, RP11-495P10.10, RP11-85L21.5, ABCB6, COMMD10, MRPL36, SLC2A11, EFCAB5, UNGP1, RP11-674E16.1, XXBAC-BPGBPG24O18.1, RP11-365O16.1, CTA-215D11.4, RP11-51F16.8,
SLC67A1, KRT18P26, RPL21P75, SMCO1, KLKP1, CLBA1, TAS2R4, RP11-451H23.1, RP11-175I17.6, RPL7P12, RP11-574K11.27, AC129778.2, SLAMF6, SC22CB-1E7.1, MRPS14, POLR2J, RPL7P37, S100A5, TICAM2, COA4, EIF1P7, POLL, RP11-144L1.8, TMEM145, ZFAND2B,
RP11-76H14.2, AKAP7, ZBTB8A, PDZD11, SH3GL1P1, S100A13, RSPH3, RP11-551L14.4, RP11-321A17.3, DPH2, C21orf58, RP11-586D19.1, CLRN1, MRPL30, GTF2H1, TPO, AL138479.3, SLC17A8, SEC61G, SLC52A3, MEAK7, INTS9, SHF, DNAAF19, RPL21P17,
C3orf62, TWIST2, SVOP, RP5-994D16.12, RP11-713H12.2, DIS3L, GPATCH1, CCDC40, ATP5MGL, AC007347.1, NDRG3, ENDOV, XXBAC-BCX105G6.12, NPB, SLC6A16, DNAJC1, RITA1, TENT4A, RING1, CBX4, RPL7P19, BOLA3P1, AC004953.1, PSMC2, RP11-392A14.9,
ZNF658, PPIAL4E, SLC39A3, VSIG1, PRDX1, RP11-566K19.12, PSPN, NELFE, TLE2, RMP64, EMC6, AP001052.1, HINT1, LINC03042, MYOZ3, AC009950.1, INGX, ADGRB2, VSTM1, RP11-146N23.1, CLEC4C, KRTAP2-3, ADGRD2, ARHGEF19, RPL7P15
